# amyotrophic lateral sclerosis type 6

Organism: Rattus norvegicus
Source: Rat Genome Database disease ontology annotations
Evidence codes: ISO sequence orthology; ISS sequence or structural similarity

An amyotrophic lateral sclerosis that has material basis in mutation in the FUS gene on chromosome 16.

Genes annotated directly (1):
- Fus (Fus RNA binding protein): ISO from CTD; ISO from OMIM; ISO from ClinVar PMID:17576681; 2 more

Identifier: DOID:0060198
Synonyms: ALS6; amyotrophic lateral sclerosis 6; amyotrophic lateral sclerosis 6, with or without frontotemporal dementia; autosomal recessive amyotrophic lateral sclerosis 6
Parent terms: is a amyotrophic lateral sclerosis; is a frontotemporal dementia
